Otud7b
Mus musculus, miEAA, miRTarBase mature

microRNAs (10):
- mmu-miR-129-1-3p
- mmu-miR-129-2-3p
- mmu-miR-129-5p
- mmu-miR-149-5p
- mmu-miR-181a-5p
- mmu-miR-1896
- mmu-miR-3064-5p
- mmu-miR-3085-3p
- mmu-miR-362-5p
- mmu-miR-758-3p
